# Ikzf1 (IKAROS family zinc finger 1)

Organism: Mus musculus
Source: TransmiR v3, ChIP-seq

Level 1: binding at a predicted promoter (193):
mmu-mir-125b-1, mmu-mir-701, mmu-mir-5615-1, mmu-mir-6927, mmu-mir-10a, mmu-mir-19b-1, mmu-mir-193b, mmu-mir-7040, mmu-mir-6546, mmu-mir-3080, mmu-mir-92a-1, mmu-mir-6953, mmu-mir-6921, mmu-mir-12192, mmu-mir-6957, mmu-mir-365-1, mmu-mir-497a, mmu-mir-8116, mmu-mir-101a, mmu-mir-101c, mmu-mir-1956, mmu-mir-7216, mmu-mir-12180, mmu-mir-1905, mmu-mir-9768,
mmu-mir-3968, mmu-mir-5136, mmu-mir-5135, mmu-mir-17, mmu-mir-1942, mmu-mir-3065, mmu-mir-7045, mmu-mir-592, mmu-mir-5113, mmu-mir-3083b, mmu-mir-7059, mmu-mir-7220, mmu-mir-7049, mmu-mir-7048, mmu-mir-6965, mmu-mir-1946b, mmu-mir-7077, mmu-mir-3960, mmu-mir-7000, mmu-mir-203, mmu-mir-12187, mmu-mir-3074-2, mmu-mir-1903, mmu-mir-23b, mmu-mir-8093,
mmu-mir-23a, mmu-mir-12186, mmu-mir-7073, mmu-mir-6236, mmu-mir-7116, mmu-mir-18a, mmu-mir-339, mmu-mir-7657, mmu-mir-27a, mmu-mir-92b, mmu-mir-1948, mmu-mir-7687, mmu-mir-7578, mmu-mir-7094-2, mmu-mir-6409, mmu-mir-5106, mmu-let-7a-2, mmu-mir-5624, mmu-mir-7651, mmu-mir-700, mmu-mir-7005, mmu-mir-6939, mmu-mir-195a, mmu-mir-6397, mmu-mir-6943,
mmu-mir-301a, mmu-mir-6769b, mmu-mir-146b, mmu-mir-8114, mmu-mir-7223, mmu-mir-8120, mmu-mir-3100, mmu-mir-6930, mmu-mir-7658, mmu-mir-1970b, mmu-mir-6996, mmu-mir-24-1, mmu-mir-3547, mmu-mir-7055, mmu-mir-1964, mmu-mir-6917, mmu-mir-7088, mmu-mir-100, mmu-mir-6367, mmu-mir-695, mmu-mir-6937, mmu-mir-8111, mmu-mir-7683, mmu-mir-7227, mmu-mir-5112,
mmu-mir-12202, mmu-mir-1962, mmu-mir-6368, mmu-mir-674, mmu-mir-1970c, mmu-mir-760, mmu-mir-8091, mmu-mir-3083, mmu-mir-24-2, mmu-mir-3086, mmu-mir-1934, mmu-mir-7666, mmu-mir-6374, mmu-mir-3057, mmu-mir-7094-1, mmu-mir-185, mmu-mir-7118, mmu-mir-5103, mmu-mir-103-1, mmu-mir-5119, mmu-mir-684-2, mmu-mir-138-2, mmu-mir-1941, mmu-mir-126a, mmu-mir-484,
mmu-mir-7085, mmu-mir-12178, mmu-mir-12191, mmu-mir-721, mmu-mir-7b, mmu-mir-7078, mmu-mir-12197, mmu-mir-187, mmu-mir-7231, mmu-mir-21c, mmu-mir-2861, mmu-mir-8105, mmu-mir-350, mmu-mir-7060, mmu-mir-497b, mmu-mir-1932, mmu-mir-6922, mmu-mir-8100, mmu-mir-7050, mmu-mir-6926, mmu-mir-5107, mmu-mir-7653, mmu-mir-7041, mmu-mir-8107, mmu-mir-718,
mmu-mir-7654, mmu-mir-6929, mmu-mir-330, mmu-mir-8099-1, mmu-mir-7656, mmu-mir-7091, mmu-mir-1936, mmu-mir-1907, mmu-mir-504, mmu-mir-5132, mmu-mir-6912, mmu-mir-6977, mmu-mir-12181, mmu-mir-7084, mmu-mir-139, mmu-mir-19a, mmu-mir-7673, mmu-mir-6948, mmu-mir-8115, mmu-mir-5104b, mmu-mir-9-3, mmu-mir-27b, mmu-mir-6978, mmu-mir-22, mmu-mir-6982,
mmu-mir-5129, mmu-mir-688, mmu-mir-12188, mmu-mir-5620, mmu-mir-1945, mmu-mir-5627, mmu-mir-713, mmu-mir-7688, mmu-mir-7067, mmu-mir-7671, mmu-mir-12193, mmu-mir-20a, mmu-mir-7080, mmu-mir-8113, mmu-mir-3102, mmu-mir-5134, mmu-mir-12201, mmu-mir-762

Level 2: binding at a promoter supported by high-throughput data (339):
mmu-let-7a-1, mmu-let-7d, mmu-let-7f-1, mmu-let-7f-2, mmu-let-7g, mmu-let-7i, mmu-mir-103-2, mmu-mir-106a, mmu-mir-106b, mmu-mir-107, mmu-mir-1190, mmu-mir-1191a, mmu-mir-1192, mmu-mir-1198, mmu-mir-1249, mmu-mir-128-1, mmu-mir-128-2, mmu-mir-1291, mmu-mir-1306, mmu-mir-142a, mmu-mir-146a, mmu-mir-148b, mmu-mir-151, mmu-mir-155, mmu-mir-15a,
mmu-mir-15b, mmu-mir-16-1, mmu-mir-16-2, mmu-mir-1668, mmu-mir-181a-1, mmu-mir-181b-1, mmu-mir-1839, mmu-mir-1843a, mmu-mir-1843b, mmu-mir-186, mmu-mir-188, mmu-mir-1893, mmu-mir-1894, mmu-mir-1896, mmu-mir-1898, mmu-mir-18b, mmu-mir-1902, mmu-mir-191, mmu-mir-1927, mmu-mir-1929, mmu-mir-1930, mmu-mir-1931, mmu-mir-1933, mmu-mir-1938, mmu-mir-1949,
mmu-mir-1950, mmu-mir-1951, mmu-mir-1954, mmu-mir-1955, mmu-mir-1958, mmu-mir-1960, mmu-mir-1966, mmu-mir-1967, mmu-mir-1981, mmu-mir-19b-2, mmu-mir-1b, mmu-mir-207, mmu-mir-20b, mmu-mir-210, mmu-mir-219b, mmu-mir-21a, mmu-mir-25, mmu-mir-26a-2, mmu-mir-26b, mmu-mir-28a, mmu-mir-29a, mmu-mir-29b-1, mmu-mir-29b-2, mmu-mir-29c, mmu-mir-3061,
mmu-mir-3062, mmu-mir-3064, mmu-mir-3066, mmu-mir-3068, mmu-mir-3069, mmu-mir-3075, mmu-mir-3077, mmu-mir-3084-1, mmu-mir-3084-2, mmu-mir-3091, mmu-mir-3094, mmu-mir-3095, mmu-mir-3098, mmu-mir-30c-1, mmu-mir-30d, mmu-mir-30e, mmu-mir-3101, mmu-mir-3103, mmu-mir-3112, mmu-mir-3113, mmu-mir-320, mmu-mir-322, mmu-mir-324, mmu-mir-326, mmu-mir-33,
mmu-mir-340, mmu-mir-342, mmu-mir-343, mmu-mir-3473d, mmu-mir-3473e, mmu-mir-3473f, mmu-mir-3473g, mmu-mir-3474, mmu-mir-351, mmu-mir-3535, mmu-mir-3569, mmu-mir-3572, mmu-mir-3618, mmu-mir-362, mmu-mir-3620, mmu-mir-363, mmu-mir-378a, mmu-mir-3971, mmu-mir-423, mmu-mir-425, mmu-mir-449a, mmu-mir-449b, mmu-mir-449c, mmu-mir-450a-1, mmu-mir-450a-2,
mmu-mir-450b, mmu-mir-466q, mmu-mir-491, mmu-mir-500, mmu-mir-501, mmu-mir-503, mmu-mir-5046, mmu-mir-505, mmu-mir-5100, mmu-mir-5101, mmu-mir-5104, mmu-mir-5114, mmu-mir-5116, mmu-mir-5120, mmu-mir-5121, mmu-mir-5122, mmu-mir-5123, mmu-mir-5125, mmu-mir-5130, mmu-mir-5131, mmu-mir-5133, mmu-mir-532, mmu-mir-542, mmu-mir-546, mmu-mir-5618,
mmu-mir-5619, mmu-mir-5621, mmu-mir-5622, mmu-mir-5623, mmu-mir-568, mmu-mir-6335, mmu-mir-6345, mmu-mir-6359, mmu-mir-6371, mmu-mir-6387, mmu-mir-6399, mmu-mir-6400, mmu-mir-6403, mmu-mir-6407, mmu-mir-6418, mmu-mir-6516, mmu-mir-652, mmu-mir-6537, mmu-mir-6541, mmu-mir-664, mmu-mir-671, mmu-mir-681, mmu-mir-687, mmu-mir-6896, mmu-mir-6897,
mmu-mir-6898, mmu-mir-6899, mmu-mir-6900, mmu-mir-6902, mmu-mir-6904, mmu-mir-6905, mmu-mir-6907, mmu-mir-6908, mmu-mir-6910, mmu-mir-6911, mmu-mir-6913, mmu-mir-6916, mmu-mir-6918, mmu-mir-6919, mmu-mir-692-1, mmu-mir-6920, mmu-mir-6924, mmu-mir-6925, mmu-mir-6928, mmu-mir-693, mmu-mir-6931, mmu-mir-6932, mmu-mir-6933, mmu-mir-6936, mmu-mir-6941,
mmu-mir-6946, mmu-mir-6947, mmu-mir-6951, mmu-mir-6952, mmu-mir-6954, mmu-mir-6955, mmu-mir-6956, mmu-mir-6958, mmu-mir-6959, mmu-mir-6960, mmu-mir-6964, mmu-mir-6966, mmu-mir-6967-1, mmu-mir-6967-2, mmu-mir-6968, mmu-mir-697, mmu-mir-6970, mmu-mir-6971, mmu-mir-6974, mmu-mir-6975, mmu-mir-6976, mmu-mir-6979, mmu-mir-698, mmu-mir-6984, mmu-mir-6987,
mmu-mir-6988, mmu-mir-6989, mmu-mir-6990, mmu-mir-6992, mmu-mir-6993, mmu-mir-6994, mmu-mir-6997, mmu-mir-6998, mmu-mir-6999, mmu-mir-7001, mmu-mir-7002, mmu-mir-7003, mmu-mir-7008, mmu-mir-7009, mmu-mir-7011, mmu-mir-7012, mmu-mir-7013, mmu-mir-7015, mmu-mir-7016, mmu-mir-7017, mmu-mir-7019, mmu-mir-702, mmu-mir-7021, mmu-mir-7022, mmu-mir-7023,
mmu-mir-7024, mmu-mir-7026, mmu-mir-7028, mmu-mir-7030, mmu-mir-7031, mmu-mir-7032, mmu-mir-7033, mmu-mir-7034, mmu-mir-7036a, mmu-mir-7036b, mmu-mir-7037, mmu-mir-7038, mmu-mir-704, mmu-mir-7042, mmu-mir-7043, mmu-mir-7046, mmu-mir-7051, mmu-mir-7052, mmu-mir-7053, mmu-mir-7054, mmu-mir-7058, mmu-mir-706, mmu-mir-7061, mmu-mir-7063, mmu-mir-7064,
mmu-mir-7068, mmu-mir-7069, mmu-mir-7071, mmu-mir-7075, mmu-mir-7081, mmu-mir-7082, mmu-mir-7087, mmu-mir-7089, mmu-mir-709, mmu-mir-7090, mmu-mir-7092, mmu-mir-7115, mmu-mir-7119, mmu-mir-719, mmu-mir-7212, mmu-mir-7219, mmu-mir-7224, mmu-mir-7225, mmu-mir-7235, mmu-mir-7237, mmu-mir-744, mmu-mir-761, mmu-mir-7646, mmu-mir-7647, mmu-mir-7648,
mmu-mir-7650, mmu-mir-7652, mmu-mir-7655, mmu-mir-7660, mmu-mir-7661, mmu-mir-7663, mmu-mir-7665, mmu-mir-7669, mmu-mir-7670, mmu-mir-7672, mmu-mir-7674, mmu-mir-7675, mmu-mir-7676-1, mmu-mir-7676-2, mmu-mir-7677, mmu-mir-7679, mmu-mir-7682, mmu-mir-7a-1, mmu-mir-8092, mmu-mir-8094, mmu-mir-8095, mmu-mir-8097, mmu-mir-8098, mmu-mir-8101, mmu-mir-8102,
mmu-mir-8103, mmu-mir-8104, mmu-mir-8106, mmu-mir-8108, mmu-mir-8112, mmu-mir-8118, mmu-mir-8119, mmu-mir-872, mmu-mir-877, mmu-mir-879, mmu-mir-92a-2, mmu-mir-93, mmu-mir-9769, mmu-mir-98
